Organism: Gallus gallus
Source: Gene Ontology annotations
Aspect: biological process
Evidence codes: IBA biological aspect of ancestor; IEA electronic annotation

Genes annotated directly (1):
- ADPRHL2 (ADP-ribosylhydrolase like 2): involved in, IBA; IEA

Further genes annotated to more specific terms (12):
- PARK7 (Parkinsonism associated deglycase)
- PRDX1 (peroxiredoxin 1)
- CCS (copper chaperone for superoxide dismutase)
- SOD2 (superoxide dismutase 2, mitochondrial)
- MB (myoglobin)
- NOS3 (nitric oxide synthase 3)
- GBE (globin E)
- APOA4 (apolipoprotein A4)
- NQO1 (NAD(P)H quinone dehydrogenase 1)
- CYGB (cytoglobin)
- SOD3 (superoxide dismutase 3, extracellular)
- SOD1 (superoxide dismutase 1, soluble)

GO term: cellular response to superoxide
Any process that results in a change in state or activity of a cell (in terms of movement, secretion, enzyme production, gene expression, etc.) as a result of a superoxide stimulus. Superoxide is the anion, oxygen-, formed by addition of one electron to dioxygen (O2) or any compound containing the superoxide anion.
Identifier: GO:0071451
Parent terms: is a response to superoxide; is a cellular response to oxygen radical
Child terms with annotated genes: removal of superoxide radicals (12)
